Organism: Homo sapiens
Source: Enrichr library GO Biological Process 2026
Set type: genes annotated to a Gene Ontology biological process
Resource: http://www.geneontology.org/

Genes (29):
ANXA2, ATP6AP1, BMP2, CSF1, CSF1R, DCSTAMP, EFNA2, EPHA2, FARP2, FOXP1, GAB2, GLO1, GPR183, IGSF23, IL20, IL20RA, IL20RB, MAPK14, OCSTAMP, OSCAR, OSTM1, SBNO2, SLC4A2, SNX10, SRC,
TNFRSF11A, TNFSF11, TREM2, TYROBP

Gene list: Osteoclast Differentiation (GO:0030316)
